Coffin-Siris syndrome 11
Caenorhabditis elegans, Alliance of Genome Resources disease annotations

A Coffin-Siris syndrome characterized by global developmental delay and impaired intellectual development associated with hypotonia, feeding difficulties, and variable dysmorphic features that has material basis in heterozygous mutation in the SMARCD1 gene on chromosome 12q13.12.

Identifier: DOID:0112372
Synonyms: CSS11
Parent terms: is a Coffin-Siris syndrome
Evidence codes: IEA electronic annotation

Associated genes (2):
- ham-3 (SWI/SNF chromatin-remodeling accessory subunit 1): implicated via orthology, IEA based on SMARCD1 (Hsa)
- swsn-2.2 (SWI/SNF chromatin-remodeling accessory subunit 2): implicated via orthology, IEA based on SMARCD1 (Hsa)
